GO0060252 positive regulation of glial cell proliferation
Rattus norvegicus, miEAA, miRWalk GO mature

microRNAs (15):
rno-miR-92a-3p, rno-miR-382-5p, rno-miR-129-5p, rno-let-7i-5p, rno-let-7c-5p, rno-miR-138-5p, rno-miR-223-3p, rno-let-7a-5p, rno-miR-320-3p, rno-let-7b, rno-let-7i, rno-miR-185-5p, rno-let-7b-5p, rno-let-7d-3p, rno-miR-338-3p
